Relations of Homo sapiens CXCL13 in MSigDB transcription factor motif sets, through Pathway Commons

CXCL13 has its expression controlled by CDX2; GATA1; GATA6; LHX3; POU3F1; POU6F1.